Gene list: phosphoric ester hydrolase activity (GO:0042578)
Species: Caenorhabditis elegans
Database: WormEnrichr library GO Molecular Function 2018
Set type: genes annotated to a Gene Ontology molecular function

Genes (26):
- asm-2 (Sphingomyelin phosphodiesterase 2)
- C52E4.7 (Histidine kinase)
- F25B5.3 (5'-nucleotidase;Putative cytosolic 5'-nucleotidase 3;Transposase)
- R151.10 (uncharacterized protein)
- exo-3 (DNA-(apurinic or apyrimidinic site) endonuclease;exodeoxyribonuclease III)
- plpr-1 (Phosphatidic acid phosphatase type 2/haloperoxidase domain-containing protein)
- Y10G11A.1 (5'-nucleotidase)
- plpp-1.2 (Phosphatidic acid phosphatase type 2/haloperoxidase domain-containing protein;Phospholipid phosphatase homolog 1.2 homolog)
- scpl-1 (CTD small phosphatase-like protein 1)
- apn-1 (Apurinic-apyrimidinic endonuclease)
- ZK856.5 (Metallophos domain-containing protein)
- dep-1 (Receptor-type tyrosine-protein phosphatase dep-1)
- cdc-14 (Tyrosine-protein phosphatase cdc-14)
- pgph-1 (Phosphoglycolate phosphatase)
- C45E5.1 (Glycerol-3-phosphate phosphatase)
- tps-2 (Alpha,alpha-trehalose-phosphate synthase;Trehalose-6-phosphate phosphatase C-terminal domain-containing protein)
- pgph-2 (Phosphoglycolate phosphatase)
- plpp-1.3 (Phosphatidic acid phosphatase type 2/haloperoxidase domain-containing protein)
- lhpp-1 (Phospholysine phosphohistidine inorganic pyrophosphate phosphatase)
- gob-1 (Trehalose-phosphatase)
- asm-1 (Sphingomyelin phosphodiesterase 1)
- plpp-1.1 (Phosphatidic acid phosphatase type 2/haloperoxidase domain-containing protein)
- Y62E10A.13 (Phosphoserine phosphatase)
- asm-3 (Putative sphingomyelin phosphodiesterase asm-3;Sphingomyelin phosphodiesterase)
- pgph-3 (Phosphoglycolate phosphatase)
- tps-1 (Alpha,alpha-trehalose-phosphate synthase)
